Organism: Mus musculus
Source: Alliance of Genome Resources disease annotations
Evidence codes: IEA electronic annotation

Associated genes (1):
- Skor2 (SKI family transcriptional corepressor 2): implicated via orthology, IEA based on SKOR2 (Hsa)

Disease: Valence-Farazi cerebellar ataxia syndrome
An autosomal recessive cerebellar ataxia characterized by hypotonia, delayed motor development with mildly delayed walking, ataxic gait, clumsiness, and cerebellar hypoplasia or dysplasia on brain imaging that has material basis in homozygous mutation in the SKOR2 gene on chromosome 18q21.
Identifier: DOID:0070721
Synonyms: VAFCAS
Parent terms: is a autosomal recessive cerebellar ataxia
